# Ovarian_Murph09_45genes_LPAinOVCAR3

Organism: Homo sapiens
Source: GeneSigDB
Tissue: Ovarian
Study organism: Human
Platform: affy_U133A
Source paper: PMID 19440550, table11

Table 1. Gene expression microarray results showing genes comprising the statistically-significant 39-gene LPA transcriptome signature in OVCAR-3. *Denotes decrease in transcript analyzed during verification using real-time QPCR.

Genes (39):
- APOBEC3B (apolipoprotein B mRNA editing enzyme catalytic subunit 3B)
- ATF3 (activating transcription factor 3)
- CCN1 (cellular communication network factor 1)
- CLDN1 (claudin 1)
- CXCL1 (C-X-C motif chemokine ligand 1)
- CXCL8 (C-X-C motif chemokine ligand 8)
- EGR1 (early growth response 1)
- ENO2 (enolase 2)
- EPAS1 (endothelial PAS domain protein 1)
- ETV5 (ETS variant transcription factor 5)
- FGFBP1 (fibroblast growth factor binding protein 1)
- FILIP1L (filamin A interacting protein 1 like)
- FN1 (fibronectin 1)
- IER3 (immediate early response 3)
- IGSF3 (immunoglobulin superfamily member 3)
- KRT23 (keratin 23)
- LDLR (low density lipoprotein receptor)
- LGALS14 (galectin 14)
- LOX (lysyl oxidase)
- MAP1B (microtubule associated protein 1B)
- MUC1 (mucin 1, cell surface associated)
- NF2 (NF2, moesin-ezrin-radixin like (MERLIN) tumor suppressor)
- OTUB2 (OTU deubiquitinase, ubiquitin aldehyde binding 2)
- PLAU (plasminogen activator, urokinase)
- PMAIP1 (phorbol-12-myristate-13-acetate-induced protein 1)
- PMEPA1 (prostate transmembrane protein, androgen induced 1)
- RCAN2 (regulator of calcineurin 2)
- RGS20 (regulator of G protein signaling 20)
- SCD (stearoyl-CoA desaturase)
- SCEL (sciellin)
- SFN (stratifin)
- SKIL (SKI like proto-oncogene)
- SLC16A3 (solute carrier family 16 member 3)
- SLC7A5 (solute carrier family 7 member 5)
- THBS1 (thrombospondin 1)
- TINAGL1 (tubulointerstitial nephritis antigen like 1)
- TNC (tenascin C)
- TNFAIP3 (TNF alpha induced protein 3)
- TUBA4A (tubulin alpha 4a)
